Organism: Homo sapiens
Source: Enrichr library Rummagene signatures
Set type: gene sets mined from supplementary tables of open-access papers
Resource: https://rummagene.com/

Labelled down (62):
- ANKRD33B (ankyrin repeat domain 33B)
- BCL7A (BAF chromatin remodeling complex subunit BCL7A)
- BIN3 (bridging integrator 3)
- BIRC2 (baculoviral IAP repeat containing 2)
- BRD2 (bromodomain containing 2)
- CCN1 (cellular communication network factor 1)
- CCN2 (cellular communication network factor 2)
- CCND1 (cyclin D1)
- CD83 (CD83 molecule)
- CDC37 (cell division cycle 37, HSP90 cochaperone)
- CDK8 (cyclin dependent kinase 8)
- CDKN1A (cyclin dependent kinase inhibitor 1A)
- CLTC (clathrin heavy chain)
- CXCL16 (C-X-C motif chemokine ligand 16)
- DDX31 (DEAD-box helicase 31)
- EGR1 (early growth response 1)
- EIF1 (eukaryotic translation initiation factor 1)
- ERN1 (endoplasmic reticulum to nucleus signaling 1)
- FUT4 (fucosyltransferase 4)
- GADD45B (growth arrest and DNA damage inducible beta)
- GATAD2B (GATA zinc finger domain containing 2B)
- GSTP1 (glutathione S-transferase pi 1)
- H2BC5 (H2B clustered histone 5)
- HES1 (hes family bHLH transcription factor 1)
- HMGB2 (high mobility group box 2)
- ICAM1 (intercellular adhesion molecule 1)
- KLHL21 (kelch like family member 21)
- LAMC2 (laminin subunit gamma 2)
- LGALSL (galectin like)
- LIMK2 (LIM domain kinase 2)
- MAFF (MAF bZIP transcription factor F)
- MLLT6 (MLLT6, PHD finger containing)
- NAP1L1 (nucleosome assembly protein 1 like 1)
- NFKB1 (nuclear factor kappa B subunit 1)
- NFKB2 (nuclear factor kappa B subunit 2)
- NFKBIE (NFKB inhibitor epsilon)
- NIBAN1 (niban apoptosis regulator 1)
- NOTCH2 (notch receptor 2)
- NRARP (NOTCH regulated ankyrin repeat protein)
- NUAK1 (NUAK family kinase 1)
- NUAK2 (NUAK family kinase 2)
- PFAS (phosphoribosylformylglycinamidine synthase)
- PIM3 (Pim-3 proto-oncogene, serine/threonine kinase)
- POLR2A (RNA polymerase II subunit A)
- PTPN3 (protein tyrosine phosphatase non-receptor type 3)
- RHOV (ras homolog family member V)
- RRAD (RRAD, Ras related glycolysis inhibitor and calcium channel regulator)
- SDC4 (syndecan 4)
- SMURF1 (SMAD specific E3 ubiquitin protein ligase 1)
- TGIF2 (TGFB induced factor homeobox 2)
- THBS1 (thrombospondin 1)
- TP53BP2 (tumor protein p53 binding protein 2)
- USP36 (ubiquitin specific peptidase 36)
- UST (uronyl 2-sulfotransferase)
- WDR4 (WDR4 tRNA N7-guanosine methyltransferase non-catalytic subunit)
- WDR74 (WD repeat domain 74)
- WWC1 (WW and C2 domain containing 1)
- ZBTB14 (zinc finger and BTB domain containing 14)
- ZBTB21 (zinc finger and BTB domain containing 21)
- ZC3H12A (zinc finger CCCH-type containing 12A)
- ZNF3 (zinc finger protein 3)
- ZNF664 (zinc finger protein 664)

Gene list: PMC10319845-mmc4.xlsx-231 EZH2 Pos NFKB Pos siE down-EZH2 NFKB siE Down
Study: PMC10319845
